Transcription factor: MBD1 (methyl-CpG binding domain protein 1)
Species: Homo sapiens
Database: ChEA3 tissue library, fibroblast
Content: genes co-expressed with the factor in samples of this tissue

Co-expressed genes (300):
PRRC2B, AC096649.1, WDR1, NT5DC2, SLC35A2, TATDN2, RPL38P3, PPTC7, RP11-742D12.1, RP11-585K6.2, RP11-302F12.1, RP11-311D14.1, FXR2, RPL32P28, TAOK2, KLF13, BAAT, POLB, ARHGEF1, RPS18P1, RP11-108K3.5, LTAP1, CTD-2272G21.2, NIN, CDAN1,
TMEM54, RP11-466F5.3, PPP6R2, HGH1, RPL12P26, INPPL1, CEP170B, CSRNP2, DUSP22, RP11-255I10.1, SRF, EIF4G1, RP11-159H10.1, BAG6, CDC42BPB, RPS20P4, RIC8A, GRHPR, SAP25, LRRC14, ANKRD52, U2AF2, CACTIN, EXOC7, GNA11,
PPP6R1, RPL23AP91, RP11-553E24.1, SF1, PPIAP15, RPL32P33, UPF1, SUPT5H, SCRIB, NUMA1, GNB1, MPRIP, FUS, CNTROB, TMEM259, DENND4B, ADD1, LIME1, ATXN7L3, SEC24C, C15orf62, AC004461.4, CHMP7, SLC4A2, AKT1,
ATXN2L, RP11-328L11.1, PPP1R12C, CIC, CLSTN1, PPP1R2B, TYK2, SYMPK, AP2A1, FBRS, DYNLT4, ARFGAP1, CCAR2, WRNIP1, MAP7D1, GBF1, MOGS, RPTOR, AL022237.3, AP3D1, CLPTM1, PCNX3, GANAB, ACIN1, PRRC2A,
RP5-828K20.1, GDI1, CLUH, LEMD2, CRAMP1, ZC3H7B, DVL3, SART1, DGKZ, HIRA, ATN1, SCAF1, BCAR1, RPL22P11, ZSWIM8, WDTC1, SUPT6H, ENTR1, ANAPC2, RP5-1097F14.1, RAC1P5, USP20, PI4KA, GRK2, PPP1R9B,
MGRN1, PRKACA, RRBP1, STRN4, GLYR1, DNAJB2, ERF, SENP3, GAK, SYDE1, NPLOC4, MLLT1, NEURL4, KLC2, RAB35, DLST, SLC39A7, CAPN15, PIEZO1, SEC61A1, HNRNPUL2-BSCL2, KLF16, GNAS, GPR107, UBTF,
MICALL1, MINK1, GTF3C1, ZBTB7B, TNFSF13, MAPK8IP3, PKD1, WNT5B, SH2B1, DLG4, LONP1, ADCY6, MEF2D, MLLT6, CIZ1, SLC12A4, CLCN7, TRRAP, PRKCSH, REXO1, NELFB, SPTAN1, NFE2L1, PSMD3, ARHGDIA,
LZTR1, KDM5C, SEC16A, CLASRP, HGS, RNF40, DDX6P2, CSNK1D, MAST2, MED24, PLCG1, AC092570.3, TSSK5P, FAM193B, PTPA, ZNF512B, SLC38A10, NOMO1, RPL36AP21, CMTR1, ATRN, NACC1, SCNN1D, XPO6, UBA1,
FZR1, KDM2A, PLXNB2, PLEKHM2, MYO9B, DNM2, SMCR8, SMG5, TSC22D4, NPHP4, AP2A2, ZNF653, YKT6, ZNF646, BAHD1, ZNF598, WIZ, INTS1, AKIRIN1, ANXA11, ZDHHC8, P4HB, POLR2A, MARK4, ABL1,
TLN1, BLTP2, MYH9, LLGL1, MIGA2, GIPC1, FKBP10, EMD, RP11-306I1.1, TBC1D10B, FURIN, RAI1, RGP1, MAPKAPK2, RAB11FIP3, SBF1, RPS24P18, MGAT4B, GS1-21A4.2, EDC4, E2F4, TNPO2, FAM219A, DHX38, ACTN4,
DAPK3, CHPF2, KLHL17, POFUT2, PRPF8, DGCR2, USP35, USP5, FLNA, GMEB2, WDR82, RP11-200A13.2, APH1A, RP11-1212A22.1, MFN2, RAB5C, PES1, AC138969.4, SNRNP70, CDC42EP1, LASP1, ARHGEF2, FAM168B, TAF1C, ORMDL3,
CTC-281F24.5, NDST1, LMF2, HNRNPUL1, LENG8, DHX37, CNOT12, PPP1R18, PLXNA1, DVL1, ZDHHC5, FBXO10, CYTH3, ARHGAP23, GTPBP2, GSK3A, SPEG, VPS37C, MAPK3, CTDP1, SBNO2, CPSF7, TEKTIP1, RANGAP1, LAMP1
